Gene set: Tyrosine
Species: Homo sapiens
Database: Enrichr library Metabolomics Workbench Metabolites 2022
Set type: enzymes and proteins linked to a metabolite
Resource: https://www.metabolomicsworkbench.org/

Genes (9):
GOT1, GOT2, IL4I1, PAH, TAT, TH, TPO, TYR, YARS2
